# regulation of cellular pH reduction

Organism: Danio rerio
Source: FishEnrichr library Phenotype GeneRIF Predicted zscore
Set type: genes predicted for the term from their co-expression with genes already linked to it

Genes (80):
- zeb1b (zinc finger E-box binding homeobox 1b)
- kdrl (kinase insert domain receptor like)
- wnt5b (wingless-type MMTV integration site family, member 5b)
- jag1b (jagged canonical Notch ligand 1b)
- srgap2 (SLIT-ROBO Rho GTPase activating protein 2)
- gna12a (G protein subunit alpha 12a)
- spry4 (sprouty homolog 4 (Drosophila))
- frem1b (Fras1 related extracellular matrix 1b)
- epas1b (endothelial PAS domain protein 1b)
- adgra2 (adhesion G protein-coupled receptor A2)
- vgll4b (vestigial-like family member 4b)
- tfap2a (transcription factor AP-2 alpha)
- fgfr2 (fibroblast growth factor receptor 2)
- mmp11a (matrix metallopeptidase 11a)
- abrab (actin binding Rho activating protein b)
- kdm6ba (lysine demethylase 6Ba)
- cdh5 (cadherin 5)
- heg1 (heart development protein with EGF like domains 1)
- macf1a (microtubule actin crosslinking factor 1a)
- notch2 (notch receptor 2)
- cav1 (caveolin 1)
- tfap2c (transcription factor AP-2 gamma (activating enhancer binding protein 2 gamma))
- kdr (kinase insert domain receptor (a type III receptor tyrosine kinase))
- myo1cb (myosin Ic, paralog b)
- tll1 (tolloid-like 1)
- tgfb1a (transforming growth factor, beta 1a)
- meis1b (Meis homeobox 1 b)
- gsk3ba (glycogen synthase kinase 3 beta, genome duplicate a)
- dusp6 (dual specificity phosphatase 6)
- hspa12b (heat shock protein family A (Hsp70) member 12B)
- notch1b (notch receptor 1b)
- qkia (QKI, KH domain containing, RNA binding a)
- sox5 (SRY-box transcription factor 5)
- hmcn2 (hemicentin 2)
- tgfb3 (transforming growth factor, beta 3)
- fbn3 (fibrillin 3)
- sox9a (SRY-box transcription factor 9a)
- kank2 (KN motif and ankyrin repeat domains 2)
- zeb2a (zinc finger E-box binding homeobox 2a)
- igf2bp1 (insulin like growth factor 2 mRNA binding protein 1)
- il6st (interleukin 6 cytokine family signal transduce)
- ednraa (endothelin receptor type Aa)
- ephb4b (eph receptor B4b)
- adgrg6 (adhesion G protein-coupled receptor G6)
- flt1 (fms related receptor tyrosine kinase 1)
- mmp15b (matrix metallopeptidase 15b)
- sele (selectin E)
- tie1 (tyrosine kinase with immunoglobulin-like and EGF-like domains 1)
- plod1a (procollagen-lysine, 2-oxoglutarate 5-dioxygenase 1a)
- cnn2 (calponin 2)
- flt4 (fms related receptor tyrosine kinase 4)
- igf2b (insulin like growth factor 2b)
- mmp14b (matrix metallopeptidase 14b (membrane-inserted))
- foxc1a (forkhead box C1a)
- lrp5 (low density lipoprotein receptor-related protein 5)
- pdgfrb (platelet-derived growth factor receptor, beta polypeptide)
- itgb1a (integrin subunit beta 1a)
- hapln1a (hyaluronan and proteoglycan link protein 1a)
- csrp1a (cysteine and glycine rich protein 1a)
- cdon (cell adhesion associated, oncogene regulated)
- gli2a (GLI family zinc finger 2a)
- tmem88a (transmembrane protein 88 a)
- jam3b (junctional adhesion molecule 3b)
- hes1 (hes family bHLH transcription factor 1)
- itga8 (integrin subunit alpha 8)
- fgfrl1b (fibroblast growth factor receptor like 1b)
- yap1 (Yes1 associated transcriptional regulator)
- mmp14a (matrix metallopeptidase 14a (membrane-inserted))
- klf6a (KLF transcription factor 6a)
- mcamb (melanoma cell adhesion molecule b)
- egfl7 (EGF like domain multiple 7)
- pdgfra (platelet-derived growth factor receptor, alpha polypeptide)
- enpp2 (ectonucleotide pyrophosphatase/phosphodiesterase 2)
- twist1a (twist family bHLH transcription factor 1a)
- zbtb16a (zinc finger and BTB domain containing 16a)
- vap (vascular associated protein)
- creb3l2 (cAMP responsive element binding protein 3 like 2)
- boc (BOC cell adhesion associated, oncogene regulated)
- foxc1b (forkhead box C1b)
- vclb (vinculin b)
